Organism: Homo sapiens
Source: Enrichr library PFOCR Pathways 2023
Set type: genes read from a pathway figure of a published paper
Resource: https://pfocr.wikipathways.org/

Genes (9):
- DUSP1 (dual specificity phosphatase 1)
- IRAK1 (interleukin 1 receptor associated kinase 1)
- IRAK4 (interleukin 1 receptor associated kinase 4)
- IRF3 (interferon regulatory factor 3)
- JUN (Jun proto-oncogene, AP-1 transcription factor subunit)
- MYD88 (MYD88 innate immune signal transduction adaptor)
- SOCS1 (suppressor of cytokine signaling 1)
- TBK1 (TANK binding kinase 1)
- TLR4 (toll like receptor 4)

Set: PMC4444374 F1a
Study: PMC4444374
